dorsal aorta
Danio rerio, Alliance of Genome Resources curated wild-type expression

Principal unpaired, median artery of the trunk, leading from the paired roots (radices) of the dorsal aorta to the caudal artery.

Identifier: ZFA:0000014
Synonyms: DA; dorsal aortic root
Parent terms: is a anatomical entity; is a artery; part of trunk vasculature; part of axial blood vessel
Child terms with annotated genes: ventral wall of dorsal aorta (88)
Aspect: zebrafish anatomy

Genes expressed here (224):
- ackr5: (Hatching:Long-pec, RNA in situ) PMID:32832870; (Hatching:Pec-fin, RNA in situ) PMID:32832870; 1 more
- acta2: (Larval:Day 4, RNA in situ) PMID:19539756; (Larval:Protruding-mouth, RNA in situ) PMID:19539756
- acvrl1 (activin A receptor like type 1): (Pharyngula:Prim-25, RNA in situ) PMID:12050147; (Pharyngula:Prim-25, RNA in situ) PMID:38727966; 2 more
- adarb1b: (Pharyngula:Prim-5, RNA in situ)
- adtrp1: (Pharyngula:Prim-5, RNA in situ) PMID:30571485
- agtr2: (Pharyngula:Prim-5, RNA in situ) PMID:19504456
- ahr2: (Hatching:Long-pec, RNA in situ) PMID:28817646; (Pharyngula:Prim-25, RNA in situ) PMID:12151636
- alpl: (Hatching:Long-pec, RNA in situ) PMID:32770041
- antxr1c: (Pharyngula:Prim-5, RNA in situ) PMID:19308258
- anxa3b: (Pharyngula:Prim-5, RNA in situ) PMID:26182056
- aplnrb: (Pharyngula:Prim-5, RNA in situ) PMID:17336905
- appb (amyloid beta precursor protein b): (Pharyngula:Prim-15, RNA in situ) PMID:18284334; (Pharyngula:Prim-25, RNA in situ) PMID:18284334; 1 more
- aqp8a.1: (Pharyngula:Prim-5, RNA in situ) PMID:15802528; (Pharyngula:Prim-5, RNA in situ) PMID:27264560; 6 more
- arap3 (ArfGAP with RhoGAP domain, ankyrin repeat and PH domain 3): (Hatching:Long-pec, RNA in situ) PMID:24163130; (Pharyngula:Prim-5, RNA in situ) PMID:24163130
- arhgap29a: (Pharyngula:Prim-5, RNA in situ) PMID:19308258
- arhgef7b: (Pharyngula:Prim-15, RNA in situ) PMID:17573532
- arhgef9b: (Pharyngula:Prim-15, RNA in situ) PMID:25584797; (Pharyngula:Prim-5, RNA in situ) PMID:25584797
- atoh8: (Pharyngula:Prim-5, RNA in situ) PMID:24463812
- birc2: (Hatching:Long-pec, RNA in situ) PMID:17934460
- birc5b: (Hatching:Long-pec, RNA in situ) PMID:19323830
- bmp4: (Pharyngula:Prim-5, RNA in situ) PMID:25429520
- bmpr2a: (Pharyngula:Prim-25, RNA in situ) PMID:18222420; (Pharyngula:Prim-5, RNA in situ) PMID:18222420
- calcrla: (Hatching:Long-pec, RNA in situ) PMID:18326814; (Pharyngula:Prim-5, RNA in situ) PMID:18326814
- cald1b: (Larval:Day 4, immunohistochemistry) PMID:18980955; (Pharyngula:Prim-25, immunohistochemistry) PMID:18980955; 1 more
- ccl25b: (Adult, RNA in situ) PMID:22842207
- cd248b: (Hatching:Pec-fin, RNA in situ) PMID:31451113
- cdh5: (Hatching:Long-pec, RNA in situ) PMID:34301940; (Hatching:Long-pec, RNA in situ) PMID:16719917; 11 more
- cldn5a (claudin 5a): (Pharyngula:Prim-15, RNA in situ) PMID:33323504
- cldn5b: (Pharyngula:Prim-15, RNA in situ) PMID:33323504; (Pharyngula:Prim-5, RNA in situ) PMID:30953479; 3 more
- cnn2: (Pharyngula:Prim-15, RNA in situ) PMID:16317011; (Pharyngula:Prim-5, RNA in situ) PMID:16317011
- col12a1a: (Hatching:Long-pec, immunohistochemistry) PMID:18983916; (Larval:Protruding-mouth, immunohistochemistry) PMID:18983916
- col4a1: (Larval:Day 4, RNA in situ) PMID:35716957
- colec12: (Pharyngula:Prim-5, RNA in situ) PMID:22001438; (Hatching:Long-pec, immunohistochemistry) PMID:22001438
- cpn1: (Pharyngula:Prim-15, RNA in situ) PMID:28500283; (Hatching:Long-pec, RNA in situ) PMID:28500283; 1 more
- csf1ra: (Hatching:Long-pec, RNA in situ) PMID:33298459; (Pharyngula:Prim-25, RNA in situ) PMID:33298459; 1 more
- csf1rb: (Hatching:Long-pec, RNA in situ) PMID:33298459; (Pharyngula:Prim-25, RNA in situ) PMID:33298459; 1 more
- cxcl12b: (Pharyngula:Prim-15, RNA in situ) PMID:25119043; (Hatching:Long-pec, RNA in situ) PMID:33277595
- cxcr4a: (Pharyngula:Prim-5, RNA in situ) PMID:19797767; (Hatching:Long-pec, RNA in situ) PMID:33277595; 1 more
- cyp1a: (Hatching:Long-pec, RNA in situ) PMID:28817646
- dab2: (Pharyngula:Prim-5, RNA in situ) PMID:15520368; (Pharyngula:Prim-5, RNA in situ) PMID:39537736
- ddx18: (Hatching:Long-pec, RNA in situ) PMID:21653321
- dlc: (Segmentation:26+ somites, RNA in situ) PMID:15644413; (Segmentation:26+ somites, RNA in situ) PMID:11585794; 11 more
- dll4: (Pharyngula:Prim-25, RNA in situ) PMID:21849483; (Pharyngula:Prim-25, RNA in situ) PMID:25969392; 15 more
- dre-mir-107: (Hatching:Long-pec, RNA in situ) PMID:22340502
- dre-mir-221: (Hatching:Long-pec, RNA in situ) PMID:22340502
- dre-mir-222 (microRNA 222): (Hatching:Long-pec, RNA in situ) PMID:22340502
- dusp5 (dual specificity phosphatase 5): (Pharyngula:Prim-25, RNA in situ) PMID:18927432; (Segmentation:26+ somites, RNA in situ) PMID:15937927; 1 more
- ece1: (Hatching:Long-pec, RNA in situ) PMID:28109039
- ecscr: (Pharyngula:Prim-5, RNA in situ) PMID:20086248
- edn1: (Pharyngula:Prim-5, RNA in situ) PMID:10934026; (Pharyngula:Prim-15, RNA in situ) PMID:10934026; 1 more
- efnb2a: (Pharyngula:Prim-25, RNA in situ) PMID:27719760; (Pharyngula:Prim-25, RNA in situ) PMID:24871948; 65 more
- elmo1: (Pharyngula:Prim-5, RNA in situ) PMID:20466982
- emilin1a: (Pharyngula:Prim-5, RNA in situ) PMID:18095348
- emilin2b (elastin microfibril interfacer 2b): (Pharyngula:Prim-5, RNA in situ) PMID:18095348
- eng: (Hatching:Long-pec, RNA in situ) PMID:28530658; (Pharyngula:Prim-5, RNA in situ) PMID:37264878
- enpp2: (Pharyngula:Prim-15, RNA in situ) PMID:21971049
- epas1b (endothelial PAS domain protein 1b): (Larval:Protruding-mouth, RNA in situ) PMID:16997637; (Hatching:Pec-fin, RNA in situ) PMID:16997637
- ephb2a: (Pharyngula:Prim-5, RNA in situ) PMID:20466977; (Pharyngula:Prim-15, RNA in situ) PMID:20549735; 1 more
- ephb4a: (Segmentation:26+ somites, RNA in situ) PMID:11585794
- epob: (Larval:Protruding-mouth, RNA in situ) PMID:31451030
- erg: (Pharyngula:Prim-5, RNA in situ) PMID:19027849; (Segmentation:26+ somites, RNA in situ) PMID:19027849
- esama: (Pharyngula:Prim-5, RNA in situ) PMID:19504456; (Pharyngula:Prim-5, RNA in situ) PMID:28264837
- esamb: (Pharyngula:Prim-5, RNA in situ) PMID:28264837
- esm1: (Pharyngula:Prim-5, RNA in situ) PMID:35906287
- ets1: (Pharyngula:Prim-5, RNA in situ)
- etsrp: (Pharyngula:Prim-5, RNA in situ) PMID:31705559; (Pharyngula:Prim-5, RNA in situ) PMID:29753018; 2 more
- f11r.1: (Pharyngula:Prim-5, RNA in situ) PMID:25119047
- fam76b: (Larval:Day 5, RNA in situ) PMID:37838209; (Larval:Protruding-mouth, RNA in situ) PMID:37838209; 2 more
- fgd5a: (Pharyngula:Prim-5, RNA in situ) PMID:19308258
- fgfr1a: (Pharyngula:Prim-5, RNA in situ) PMID:25200605
- fgfr2: (Pharyngula:Prim-5, RNA in situ) PMID:25200605
- fgfr3: (Pharyngula:Prim-5, RNA in situ) PMID:25200605
- fli1: (Hatching:Long-pec, RNA in situ) PMID:9630750; (Larval:Protruding-mouth, RNA in situ) PMID:19542019; 26 more
- fli1rs: (Hatching:Long-pec, immunohistochemistry) PMID:23462469
- flt1: (Larval:Protruding-mouth, immunohistochemistry) PMID:18980955; (Pharyngula:Prim-15, RNA in situ) PMID:21521739; 2 more
- flt4: (Pharyngula:Prim-5, RNA in situ) PMID:27578780; (Pharyngula:Prim-5, RNA in situ) PMID:19906867; 4 more
- fmnl3: (Pharyngula:Prim-5, RNA in situ) PMID:22275430; (Pharyngula:Prim-5, RNA in situ) PMID:23072729; 1 more
- foxc1b: (Pharyngula:Prim-25, RNA in situ) PMID:19458328
- ftr82: (Pharyngula:Prim-5, RNA in situ) PMID:28098794
- gata1a: (Pharyngula:Prim-5, RNA in situ) PMID:31852685; (Segmentation:26+ somites, RNA in situ) PMID:29779898; 3 more
- gata2a: (Pharyngula:Prim-5, RNA in situ) PMID:25758220; (Pharyngula:Prim-5, RNA in situ) PMID:32054973; 2 more
- gata2b: (Pharyngula:Prim-25, RNA in situ) PMID:32275659; (Pharyngula:Prim-5, RNA in situ) PMID:25758220; 3 more
- gb:bg305838: (Pharyngula:Prim-5, RNA in situ) PMID:16999953
- gdf6a: (Hatching:Long-pec, RNA in situ) PMID:29284606
- gdf7 (growth differentiation factor 7): (Hatching:Long-pec, RNA in situ) PMID:10022976
- gfi1aa: (Pharyngula:Prim-5, RNA in situ) PMID:31852685
- gipc1: (Pharyngula:Prim-5, RNA in situ) PMID:16740480
- gja1b: (Pharyngula:Prim-5, RNA in situ) PMID:15895415
- gja5a: (Pharyngula:Prim-5, RNA in situ) PMID:14704230; (Larval:Day 5, RNA in situ) PMID:14704230
- glrx5 (glutaredoxin 5 homolog (S. cerevisiae)): (Pharyngula:Prim-5, RNA in situ)
- gna13b: (Pharyngula:Prim-5, RNA in situ) PMID:21113681
- gtpbp1l: (Hatching:Long-pec, RNA in situ) PMID:36551964
- hapln3: (Pharyngula:Prim-15, RNA in situ) PMID:23293587
- hbbe1.1: (Hatching:Long-pec, RNA in situ) PMID:26132763
- hdac3: (Pharyngula:Prim-25, RNA in situ) PMID:25006126
- her12: (Hatching:Long-pec, RNA in situ) PMID:30760708
- hey2: (Segmentation:26+ somites, RNA in situ) PMID:17715064; (Segmentation:26+ somites, RNA in situ) PMID:11585794; 19 more
- hhex: (Pharyngula:Prim-5, RNA in situ) PMID:15617691
- hif1ab (hypoxia inducible factor 1 subunit alpha b): (Pharyngula:Prim-15, RNA in situ) PMID:16997637
- hlx1: (Segmentation:26+ somites, RNA in situ) PMID:22921365
- hmga2: (Pharyngula:Prim-5, RNA in situ) PMID:34547256
- hspa12b: (Pharyngula:Prim-5, RNA in situ) PMID:16968741
- hspg2: (Larval:Day 5, RNA in situ) PMID:18426981
- igfbp7: (Pharyngula:Prim-5, RNA in situ) PMID:19542015; (Segmentation:26+ somites, RNA in situ) PMID:19542015
- ikzf1: (Pharyngula:Prim-5, RNA in situ) PMID:15737934
- itgb1a: (Segmentation:26+ somites, RNA in situ) PMID:25305346
- jag1b: (Segmentation:26+ somites, RNA in situ) PMID:21654806
- jam3b: (Segmentation:26+ somites, RNA in situ) PMID:31852685
- kank3: (Hatching:Long-pec, RNA in situ) PMID:27292017; (Pharyngula:Prim-5, RNA in situ) PMID:22387208; 1 more
- kdr: (Pharyngula:Prim-5, RNA in situ) PMID:25056693; (Pharyngula:Prim-5, RNA in situ) PMID:22001438; 1 more
- kdrl: (Segmentation:26+ somites, RNA in situ) PMID:22921365; (Larval:Protruding-mouth, RNA in situ) PMID:19542019; 41 more
- klf2a (KLF transcription factor 2a): (Hatching:Long-pec, RNA in situ) PMID:26506092; (Larval:Protruding-mouth, RNA in situ) PMID:28530658
- lama4: (Pharyngula:Prim-5, RNA in situ) PMID:16321372
- ldb2a: (Pharyngula:Prim-5, RNA in situ) PMID:19308258
- limk1a: (Pharyngula:Prim-5, RNA in situ) PMID:17300993; (Pharyngula:Prim-15, RNA in situ) PMID:17300993
- limk2: (Hatching:Long-pec, RNA in situ) PMID:17300993; (Pharyngula:Prim-15, RNA in situ) PMID:17300993
- lmo2: (Pharyngula:Prim-5, RNA in situ) PMID:15893977; (Pharyngula:Prim-15, RNA in situ) PMID:18627109; 1 more
- lmo4la (LIM domain only 4-like a): (Pharyngula:Prim-5, RNA in situ)
- lnx2b: (Pharyngula:Prim-5, RNA in situ) PMID:19668196
- lpar1: (Pharyngula:Prim-15, RNA in situ) PMID:18606866; (Pharyngula:Prim-5, RNA in situ) PMID:18606866
- lrp1aa: (Hatching:Long-pec, RNA in situ) PMID:22777006
- lrrc15: (Pharyngula:Prim-5, RNA in situ) PMID:31852685
- mcamb: (Pharyngula:Prim-5, RNA in situ); (Pharyngula:Prim-5, RNA in situ) PMID:15580611
- mcm10: (Pharyngula:Prim-5, RNA in situ) PMID:37437546
- mecom: (Pharyngula:Prim-15, RNA in situ) PMID:27638855
- mmp2: (Pharyngula:Prim-25, RNA in situ) PMID:11909536
- mob4: (Hatching:Long-pec, RNA in situ) PMID:36915897
- myb: (Segmentation:26+ somites, RNA in situ) PMID:25119043; (Pharyngula:Prim-25, RNA in situ) PMID:32220330; 20 more
- mybl2a: (Pharyngula:Prim-25, RNA in situ) PMID:21921046
- myl2a (myosin, light chain 2a, regulatory, cardiac, slow): (Larval:Protruding-mouth, RNA in situ) PMID:29738878
- myo6a: (Pharyngula:Prim-5, RNA in situ) PMID:20434959
- naa35: (Pharyngula:Prim-5, RNA in situ) PMID:16484612
- ncor2: (Pharyngula:Prim-25, RNA in situ) PMID:25006126
- nf1a: (Larval:Protruding-mouth, RNA in situ) PMID:19966217; (Hatching:Long-pec, RNA in situ) PMID:19966217
- nf1b: (Hatching:Long-pec, RNA in situ) PMID:19966217; (Larval:Protruding-mouth, RNA in situ) PMID:19966217
- nkx2-5: (Pharyngula:Prim-25, RNA in situ) PMID:28109039; (Pharyngula:Prim-15, RNA in situ) PMID:28109039
- notch1a: (Pharyngula:Prim-5, RNA in situ) PMID:25230933
- notch1b: (Hatching:Long-pec, RNA in situ) PMID:30760708; (Pharyngula:Prim-5, RNA in situ) PMID:27260753; 9 more
- notch3: (Pharyngula:Prim-25, RNA in situ) PMID:24871948; (Pharyngula:Prim-5, RNA in situ) PMID:18326814; 23 more
- notchl: (Pharyngula:Prim-5, RNA in situ) PMID:35906287
- nr2f1a: (Pharyngula:Prim-5, RNA in situ) PMID:25157918
- nr2f1b: (Pharyngula:Prim-5, RNA in situ) PMID:26572615
- nrarpa: (Pharyngula:Prim-5, RNA in situ) PMID:19154719
- nrp1a: (Pharyngula:Prim-15, RNA in situ) PMID:15741222
- nrp1b: (Hatching:Long-pec, RNA in situ) PMID:31167777
- ntn4: (Hatching:Long-pec, immunohistochemistry) PMID:22179604; (Hatching:Long-pec, RNA in situ) PMID:22179604; 1 more
- nus1 (NUS1 dehydrodolichyl diphosphate synthase subunit): (Pharyngula:Prim-5, RNA in situ) PMID:20813898
- p2ry12: (Pharyngula:Prim-5, RNA in situ) PMID:32555443
- pak2a: (Pharyngula:Prim-25, RNA in situ) PMID:17573532; (Hatching:Long-pec, RNA in situ) PMID:17715297
- pak2b: (Hatching:Long-pec, RNA in situ) PMID:17715297
- pank2: (Hatching:Long-pec, RNA in situ) PMID:26476142
- pax1b: (Hatching:Long-pec, RNA in situ) PMID:24463529
- pax9: (Larval:Protruding-mouth, RNA in situ) PMID:33256983; (Hatching:Long-pec, RNA in situ) PMID:33256983
- pdgfba: (Larval:Protruding-mouth, RNA in situ) PMID:33277595; (Hatching:Long-pec, RNA in situ) PMID:33277595; 1 more
- pdgfrb: (Hatching:Long-pec, RNA in situ) PMID:24306108; (Larval:Protruding-mouth, RNA in situ) PMID:24306108; 1 more
- pdlim5a: (Hatching:Long-pec, RNA in situ) PMID:17937393
- phlda3: (Pharyngula:Prim-5, RNA in situ) PMID:30188605
- plekhg5a: (Pharyngula:Prim-5, RNA in situ) PMID:18757825
- plk2b (polo-like kinase 2b (Drosophila)): (Pharyngula:Prim-5, RNA in situ) PMID:26004360; (Hatching:Long-pec, RNA in situ) PMID:26004360
- plvapb: (Pharyngula:Prim-15, RNA in situ) PMID:16999953; (Pharyngula:Prim-5, RNA in situ) PMID:16999953
- plxnd1: (Pharyngula:Prim-5, RNA in situ) PMID:22510405
- pnrc2 (proline-rich nuclear receptor coactivator 2): (Larval:Protruding-mouth, RNA in situ); (Pharyngula:Prim-25, RNA in situ)
- prox3: (Pharyngula:Prim-15, RNA in situ) PMID:22216143
- ptger3: (Pharyngula:Prim-5, RNA in situ) PMID:28254818
- ptgs1: (Larval:Day 4, RNA in situ) PMID:15576635
- ptprb: (Pharyngula:Prim-5, RNA in situ) PMID:23251467
- rasgrp3: (Pharyngula:Prim-5, RNA in situ) PMID:19308258
- rasgrp4: (Pharyngula:Prim-5, RNA in situ) PMID:23184941
- rasip1: (Pharyngula:Prim-5, RNA in situ) PMID:23886837
- rbm24a: (Larval:Protruding-mouth, RNA in situ) PMID:22011202
- ren: (Larval:Day 5, RNA in situ) PMID:26202224
- rhocb: (Pharyngula:Prim-5, RNA in situ) PMID:26136364
- rhogb (ras homolog family member Gb): (Pharyngula:Prim-15, RNA in situ) PMID:15937927
- rprma: (Larval:Protruding-mouth, RNA in situ) PMID:28562620
- rprmb: (Larval:Protruding-mouth, RNA in situ) PMID:28562620
- rprml: (Larval:Protruding-mouth, RNA in situ) PMID:28562620
- runx1 (RUNX family transcription factor 1): (Hatching:Long-pec, RT-PCR) PMID:32810442; (Pharyngula:Prim-25, RNA in situ) PMID:35705037; 40 more
- s1pr1: (Pharyngula:Prim-5, RNA in situ) PMID:23229546
- selp: (Pharyngula:Prim-15, RNA in situ) PMID:21151460; (Pharyngula:Prim-5, RNA in situ) PMID:21151460; 1 more
- sema3e: (Pharyngula:Prim-5, RNA in situ) PMID:19422817
- sh3gl3b: (Pharyngula:Prim-5, RNA in situ) PMID:19308258
- she: (Pharyngula:Prim-5, RNA in situ) PMID:19504456
- si:dkeyp-97a10.2: (Pharyngula:Prim-5, RNA in situ) PMID:19308258
- siah2l: (Hatching:Long-pec, RNA in situ) PMID:12915316
- snrkb: (Larval:Protruding-mouth, RNA in situ) PMID:18723694; (Pharyngula:Prim-5, RNA in situ) PMID:18723694; 5 more
- sox18: (Segmentation:26+ somites, RNA in situ) PMID:18094332; (Pharyngula:Prim-25, RNA in situ) PMID:23520166; 4 more
- sox7 (SRY-box transcription factor 7): (Pharyngula:Prim-25, RNA in situ) PMID:23520166; (Segmentation:26+ somites, RNA in situ) PMID:18094332; 6 more
- spi1b: (Pharyngula:Prim-15, RNA in situ) PMID:21113681
- spi2: (Segmentation:26+ somites, RNA-seq) PMID:36178053; (Pharyngula:Prim-5, RNA-seq) PMID:36178053; 1 more
- stab2: (Pharyngula:Prim-5, RNA in situ) PMID:28500283
- sult2st1: (Pharyngula:Prim-5, RNA in situ)
- supt16h: (Pharyngula:Prim-15, RNA in situ) PMID:33230303
- tab2: (Pharyngula:Prim-15, RNA in situ) PMID:20493459
- tagln: (Larval:Protruding-mouth, RNA in situ) PMID:27913637; (Larval:Day 4, RNA in situ) PMID:19539756; 1 more
- tal1: (Hatching:Long-pec, RNA in situ) PMID:26132763; (Pharyngula:Prim-15, RNA in situ) PMID:25119047; 2 more
- tbx20: (Pharyngula:Prim-25, RNA in situ) PMID:24871948; (Pharyngula:Prim-5, RNA in situ) PMID:20466977; 8 more
- tek (TEK tyrosine kinase, endothelial): (Pharyngula:Prim-5, RNA in situ) PMID:9603430; (Pharyngula:Prim-5, RNA in situ) PMID:23719382; 2 more
- tet2: (Pharyngula:Prim-25, RNA in situ) PMID:24396069
- tet3: (Pharyngula:Prim-25, RNA in situ) PMID:24396069
- tgfb1a: (Segmentation:26+ somites, RNA in situ) PMID:27499523; (Pharyngula:Prim-5, RNA in situ) PMID:27499523
- tgfb1b: (Segmentation:26+ somites, RNA in situ) PMID:27499523; (Pharyngula:Prim-5, RNA in situ) PMID:27499523
- tgfb3 (transforming growth factor, beta 3): (Segmentation:26+ somites, RNA in situ) PMID:27499523
- tgfbr2b: (Pharyngula:Prim-5, RNA in situ) PMID:27499523; (Pharyngula:Prim-15, RNA in situ) PMID:27499523; 1 more
- tgfbr3 (transforming growth factor, beta receptor III): (Pharyngula:High-pec, RNA in situ) PMID:26174808
- thsd1: (Pharyngula:Prim-5, RNA in situ) PMID:26822228
- tie1: (Segmentation:26+ somites, RNA in situ) PMID:17090656; (Pharyngula:Prim-5, RNA in situ) PMID:11500985; 6 more
- tm4sf1: (Segmentation:26+ somites, RNA in situ) PMID:31189101
- tmem230a: (Pharyngula:Prim-5, RNA in situ) PMID:28542953
- traf4a: (Segmentation:26+ somites, RNA in situ) PMID:15749085
- trim33 (tripartite motif containing 33): (Pharyngula:Prim-5, RNA in situ)
- trpc6a: (Larval:Protruding-mouth, RNA in situ) PMID:18378501
- tspan18a: (Pharyngula:Prim-5, RNA in situ) PMID:32694189; (Pharyngula:Prim-15, RNA in situ) PMID:32694189
- tspo: (Pharyngula:Prim-15, RNA in situ) PMID:19723704
- twist1a: (Larval:Protruding-mouth, RNA in situ) PMID:27913637
- twist2: (Hatching:Long-pec, RNA in situ) PMID:19565261; (Pharyngula:Prim-25, RNA in situ) PMID:17685477; 1 more
- unc5b: (Pharyngula:Prim-5, RNA in situ) PMID:20466982
- vap: (Hatching:Long-pec, RNA in situ) PMID:22510405; (Pharyngula:Prim-5, RNA in situ) PMID:22510405
- vash1: (Pharyngula:Prim-5, RNA in situ) PMID:33547133; (Pharyngula:Prim-15, RNA in situ) PMID:33547133
- vasna: (Pharyngula:Prim-15, RNA in situ) PMID:16125671; (Larval:Protruding-mouth, RNA in situ) PMID:16125671; 2 more
- vegfc: (Hatching:Long-pec, RNA in situ) PMID:19287381; (Hatching:Long-pec, RNA in situ) PMID:24046321; 11 more
- wu:fc25e04: (Pharyngula:Prim-5, RNA in situ) PMID:19308258
- wu:fd56d05: (Pharyngula:Prim-5, RNA in situ) PMID:19308258
- wu:fj67h05: (Pharyngula:Prim-5, RNA in situ) PMID:16999953
- yrk: (Pharyngula:Prim-5, RNA in situ) PMID:19308258; (Pharyngula:Prim-5, RNA in situ) PMID:19504456

Further genes annotated to more specific terms (61):
- jun (Jun proto-oncogene, AP-1 transcription factor subunit)
- idh1 (isocitrate dehydrogenase (NADP(+)) 1)
- iqgap1 (IQ motif containing GTPase activating protein 1)
- g6pc3 (glucose-6-phosphatase catalytic subunit 3)
- cebpa (CCAAT enhancer binding protein alpha)
- drll.2 (draculin-like, tandem duplicate 2)
- ssrp1a (structure specific recognition protein 1a)
- foxp1a (forkhead box P1a)
- adora2b (adenosine A2b receptor)
- abcc6a (ATP binding cassette subfamily C member 6a)
- bmper (BMP binding endothelial regulator)
- krt18a.1 (keratin 18a, tandem duplicate 1)
- sparc (secreted protein, acidic, cysteine-rich (osteonectin))
- irf1b (interferon regulatory factor 1b)
- meis1b (Meis homeobox 1 b)
- acp5a (acid phosphatase 5, tartrate resistant a)
- dnmt3bb.1 (DNA methyltransferase 3 beta, tandem duplicate b.1)
- gfi1ab (growth factor independent 1A transcription repressor b)
- fosab (Fos proto-oncogene, AP-1 transcription factor subunit b)
- irf7 (interferon regulatory factor 7)
- erf (Ets2 repressor factor)
- angpt1 (angiopoietin 1)
- ifngr1l (interferon gamma receptor 1-like)
- hoxd4a (homeobox D4a)
- f2r (coagulation factor II thrombin receptor)
- ptprc (protein tyrosine phosphatase receptor type C)
- drll.3 (draculin-like, tandem duplicate 3)
- ctnnb1 (catenin beta 1)
- cnr2 (cannabinoid receptor 2)
- cxcl8a (C-X-C motif chemokine ligand 8a)
- ptena (phosphatase and tensin homolog A)
- itga2b (integrin subunit alpha 2b)
- cdca7a (cell division cycle associated 7a)
- mpx (myeloid-specific peroxidase)
- lyz (lysozyme)
- ddx46 (DEAD-box helicase 46)
- srebf1 (sterol regulatory element binding transcription factor 1)
- adam8a (ADAM metallopeptidase domain 8a)
- mpl (MPL proto-oncogene, thrombopoietin receptor)
- cisha (cytokine inducible SH2 containing protein a)
- coro1a (coronin 1A)
- rxrab (retinoid x receptor, alpha b)
- ifng1r (interferon gamma related)
- ptch2 (patched 2)
- tmem14ca (transmembrane protein 14Ca)
- ssrp1b (structure specific recognition protein 1b)
- arpc1b (actin related protein 2/3 complex, subunit 1B)
- pik3cd (phosphatidylinositol-4,5-bisphosphate 3-kinase, catalytic subunit delta)
- cyria (CYFIP related Rac1 interactor A)
- rag1 (recombination activating 1)
- flt3 (fms related receptor tyrosine kinase 3)
- cbfb (core-binding factor subunit beta)
- arl4aa (ARF like GTPase 4Aa)
- pdcd2 (programmed cell death 2)
- mir142a (microRNA 142a)
- srebf2 (sterol regulatory element binding transcription factor 2)
- lcp1 (lymphocyte cytosolic protein 1 (L-plastin))
- st3gal4 (ST3 beta-galactoside alpha-2,3-sialyltransferase 4)
- gpr183a (G protein-coupled receptor 183a)
- dnmt3ba (DNA methyltransferase 3 beta, duplicate a)
- gfi1b (growth factor independent 1B transcriptional repressor)
